MTHFR (Homo sapiens): relations recorded in curated interaction databases

MTHFR interacts with ANKLE2 (BioGRID) [PMID 33961781]; ARK2N (BioGRID) [PMID 24981860]; BCL2 (BioGRID) [PMID 33961781]; BCL2L11 (IntAct/BioGRID) [PMID 26186194, 28514442, 33961781]; BNIP5 (BioGRID) [PMID 33961781]; BTN3A1 (BioGRID) [PMID 33961781]; CDCA8 (IntAct/BioGRID) [PMID 26186194, 28514442, 33961781]; COX4I2 (BioGRID) [PMID 33961781]; CUL4A (BioGRID) [PMID 32235678]; CXorf66 (BioGRID) [PMID 33961781]; DCLRE1C (IntAct/BioGRID) [PMID 28514442]; EPHA1 (IntAct/BioGRID) [PMID 28514442, 33961781]; EPHA8 (IntAct/BioGRID) [PMID 35384245]; G0S2 (BioGRID) [PMID 33961781]; GDF10 (IntAct/BioGRID) [PMID 28514442]; GNAI1 (IntAct/BioGRID) [PMID 26186194, 28514442, 33961781]; GNAZ (IntAct/BioGRID) [PMID 26186194, 28514442, 33961781]; HNF4A (BIND) [PMID 14988562]; HSD3B2 (IntAct/BioGRID) [PMID 28514442, 33961781]; JUN (IntAct) [PMID 25609649]; KCNF1 (BioGRID) [PMID 33961781]; KCNV2 (IntAct/BioGRID) [PMID 28514442, 33961781]; KPNA6 (BioGRID) [PMID 24981860]; LSM8 (BIND/IntAct/BioGRID/HPRD) [PMID 15231747]; NOX5 (IntAct/BioGRID) [PMID 28514442, 33961781].
MTHFR interacts with PCDHB16 (IntAct/BioGRID) [PMID 28514442, 33961781]; PRPF31 (IntAct/BioGRID) [PMID 28514442, 33961781]; RASSF1 (IntAct/BioGRID) [PMID 26186194, 28514442, 33961781]; RECQL4 (BioGRID) [PMID 29229926]; RPS27A (BioGRID) [PMID 33961781]; SIRT1 (BioGRID) [PMID 24981860]; SMPD2 (IntAct/BioGRID) [PMID 26186194, 28514442, 33961781]; SP110 (IntAct/BioGRID) [PMID 24981860, 31753913]; SPATA19 (IntAct/BioGRID) [PMID 28514442, 33961781]; SYT2 (BioGRID) [PMID 33961781]; TIGD6 (IntAct/BioGRID) [PMID 28514442, 33961781]; TLR10 (BioGRID) [PMID 33961781]; TLR9 (BioGRID) [PMID 33961781]; TMEM223 (IntAct/BioGRID) [PMID 28514442, 33961781]; TMPRSS4 (BioGRID) [PMID 34709727]; TOP3B (BioGRID) [PMID 35748872]; TRIM67 (BioGRID) [PMID 36215168]; TULP3 (BioGRID) [PMID 33187986]; TYROBP (BioGRID) [PMID 33961781]; UBA52 (BioGRID) [PMID 33961781]; UBB (BioGRID) [PMID 33961781]; UBC (BioGRID) [PMID 33961781]; VIRMA (BioGRID) [PMID 29507755]; ZNF263 (IntAct/BioGRID) [PMID 28514442]; ZNF556 (IntAct/BioGRID) [PMID 28514442].